# positive regulation of protein localization to centrosome

Organism: Rattus norvegicus
Source: Gene Ontology annotations
Aspect: biological process
Evidence codes: IEA electronic annotation; ISO sequence orthology; ISS sequence or structural similarity

Any process that activates or increases the frequency, rate or extent of protein localization to centrosome.

Genes annotated directly (2):
- Cep250 (centrosomal protein 250): involved in, IEA; ISO
- Pard6a (par-6 family cell polarity regulator alpha): involved in, ISS; ISO

Genes annotated directly: involved in, ISO (5):
Bicd1, Gsk3b, Nup62, Mark4, Apc

Identifier: GO:1904781
Synonyms: positive regulation of protein localisation to centrosome; up regulation of protein localisation to centrosome; up regulation of protein localization to centrosome; up-regulation of protein localisation to centrosome; up-regulation of protein localization to centrosome; upregulation of protein localisation to centrosome
Parent terms: is a positive regulation of protein localization; is a regulation of protein localization to centrosome
Regulates: positively regulates protein localization to centrosome
